Organism: Homo sapiens
Source: Gene Ontology annotations
Aspect: molecular function
Evidence codes: IBA biological aspect of ancestor; IDA direct assay; IEA electronic annotation; IPI physical interaction; ISS sequence or structural similarity

Genes annotated directly (35):
- CYP1A1 (cytochrome P450 family 1 subfamily A member 1): enables, ISS; IEA
- CYP2E1 (cytochrome P450 family 2 subfamily E member 1): enables, ISS
- DNAJA1 (DnaJ heat shock protein family (Hsp40) member A1): enables, IDA PMID:14752510; IEA
- DNAJB1 (DnaJ heat shock protein family (Hsp40) member B1): enables, IPI with UniProtKB:P0DMV8, UniProtKB:P0DMV9 PMID:23921388; IBA
- DNAJB12 (DnaJ heat shock protein family (Hsp40) member B12): enables, IPI with HSPA8 PMID:21148293; IPI with HSPA8 PMID:21150129; IPI with HSPA8 PMID:27916661; IBA
- DNAJB14 (DnaJ heat shock protein family (Hsp40) member B14): enables, IPI with HSPA8 PMID:27916661; IBA
- DNAJB2 (DnaJ heat shock protein family (Hsp40) member B2): enables, IPI with HSPA8 PMID:15936278; IDA PMID:21625540; IPI with UniProtKB:P0DMV8 PMID:22219199; IEA; 1 more
- DNAJC10 (DnaJ heat shock protein family (Hsp40) member C10): enables, IPI with HSPA5 PMID:23769672
- DNAJC18 (DnaJ heat shock protein family (Hsp40) member C18): enables, IBA
- DNAJC2 (DnaJ heat shock protein family (Hsp40) member C2): enables, IPI with HSPA14 PMID:16002468; IEA; IBA
- DNAJC8 (DnaJ heat shock protein family (Hsp40) member C8): enables, IPI with UniProtKB:P0DMV8, UniProtKB:P0DMV9 PMID:27133716
- DNLZ (DNL-type zinc finger): enables, IDA (has input UniProtKB:P0DMV8; has input HSPA9) PMID:33857516
- DRC9 (dynein regulatory complex subunit 9): enables, IPI with HSPA8 PMID:24787902
- ERN1 (endoplasmic reticulum to nucleus signaling 1): enables, IPI with UniProtKB:P0DMV8 PMID:20625543
- FICD (FIC domain protein adenylyltransferase): enables, IPI with HSPA5 PMID:25601083; IEA
- GPR37 (G protein-coupled receptor 37): enables, IPI with HSPA8 PMID:12150907
- HDAC8 (histone deacetylase 8): enables, IPI with UniProtKB:P0DMV8 PMID:16809764; IPI with UniProtKB:P0DMV9 PMID:16809764
- HIKESHI (heat shock protein nuclear import factor hikeshi): enables, IDA PMID:22541429; IDA PMID:25760597; IPI with HSPA8 PMID:25760597; IBA
- METTL21A (methyltransferase 21A, HSPA lysine): enables, IPI with UniProtKB:P0DMV8, UniProtKB:P0DMV9 PMID:23921388; IPI with HSPA5 PMID:23921388; IPI with HSPA6 PMID:23921388; IPI with HSPA2 PMID:23921388
- MIR155HG (MIR155 host gene): enables, IPI with HSPA8 PMID:32671205
- MVD (mevalonate diphosphate decarboxylase): enables, IPI with UniProtKB:P38647 PMID:12646231
- NOD2 (nucleotide binding oligomerization domain containing 2): enables, IPI with UniProtKB:P0DMV8 (occurs in colon epithelial cell) PMID:24790089; IPI with UniProtKB:P0DMV9 (occurs in colon epithelial cell) PMID:24790089
- PACRG (parkin coregulated): enables, IDA PMID:14532270; IBA
- PGLYRP1 (peptidoglycan recognition protein 1): enables, IDA (occurs in extracellular region; has input HSPA9; directly positively regulates receptor ligand activity) PMID:14585845
- PPEF2 (protein phosphatase with EF-hand domain 2): enables, IDA PMID:20674765
- PPID (peptidylprolyl isomerase D): enables, ISS
- PRKN (parkin RBR E3 ubiquitin protein ligase): enables, IPI with HSPA8 PMID:12150907; IPI with HSPA9 PMID:21753002
- RNF207 (ring finger protein 207): enables, IPI with UniProtKB:P0DMV8 PMID:25281747; IPI with UniProtKB:P0DMV9 PMID:25281747; IEA; IBA
- RPS3 (ribosomal protein S3): enables, IDA (happens during cellular response to reactive oxygen species) PMID:23911537
- SACS (sacsin molecular chaperone): enables, IPI with UniProtKB:A1A766 PMID:19208651; IBA
- SNCA (synuclein alpha): enables, IPI with UniProtKB:P0DMV8 PMID:18975920; IPI with UniProtKB:P0DMV9 PMID:18975920
- ST13: enables, IBA
- STUB1 (STIP1 homology and U-box containing protein 1): enables, IDA PMID:10330192; IDA PMID:23990462; IPI with UniProtKB:P0DMV8 PMID:24613385
- TSC1 (TSC complex subunit 1): enables, IDA PMID:29127155
- TTC4 (tetratricopeptide repeat domain 4): enables, IBA

Genes annotated directly: enables, IEA (18):
- DNAJA4 (DnaJ heat shock protein family (Hsp40) member A4)
- DNAJB3P (DnaJ heat shock protein family (Hsp40) member B3, pseudogene)
- BAX (BCL2 associated X, apoptosis regulator)
- DNAJB9 (DnaJ heat shock protein family (Hsp40) member B9)
- SGTB (small glutamine rich tetratricopeptide repeat co-chaperone beta)
- BAG6 (BAG cochaperone 6)
- CD24 (CD24 molecule)
- DNAJB6 (DnaJ heat shock protein family (Hsp40) member B6)
- NUP62 (nucleoporin 62)
- CREB1 (cAMP responsive element binding protein 1)
- DNAJA2 (DnaJ heat shock protein family (Hsp40) member A2)
- DNAJB8 (DnaJ heat shock protein family (Hsp40) member B8)
- DNAJA3 (DnaJ heat shock protein family (Hsp40) member A3)
- PPP5C (protein phosphatase 5 catalytic subunit)
- STAU2 (staufen double-stranded RNA binding protein 2)
- TFRC (transferrin receptor)
- DNAJB7 (DnaJ heat shock protein family (Hsp40) member B7)
- CDK1 (cyclin dependent kinase 1)

GO term: Hsp70 protein binding
Binding to a Hsp70 protein, heat shock proteins around 70kDa in size.
Identifier: GO:0030544
Parent terms: is a heat shock protein binding; is a protein-folding chaperone binding
